PMC6547541-13059 2019 1713 MOESM2 ESM.xlsx-Eig DN-Unnamed 43
Homo sapiens, Enrichr library Rummagene signatures

Study: PMC6547541
Set type: gene sets mined from supplementary tables of open-access papers
Resource: https://rummagene.com/

Labelled down (96):
- TM4SF1 (transmembrane 4 L six family member 1)
- RELB (RELB proto-oncogene, NF-kB subunit)
- SMARCD2 (SWI/SNF related BAF chromatin remodeling complex subunit D2)
- MARVELD3 (MARVEL domain containing 3)
- OASL (2'-5'-oligoadenylate synthetase like)
- TNFRSF10C (TNF receptor superfamily member 10c)
- TMC7 (transmembrane channel like 7)
- RBPJ (recombination signal binding protein for immunoglobulin kappa J region)
- TNFRSF10D (TNF receptor superfamily member 10d)
- MSRA (methionine sulfoxide reductase A)
- ORAI1 (ORAI calcium release-activated calcium modulator 1)
- RTN4R (reticulon 4 receptor)
- REEP6 (receptor accessory protein 6)
- SH2D4A (SH2 domain containing 4A)
- OSMR (oncostatin M receptor)
- POLR2H (RNA polymerase II, I and III subunit H)
- MICA (MHC class I polypeptide-related sequence A)
- MET (MET proto-oncogene, receptor tyrosine kinase)
- SAV1 (salvador family WW domain containing protein 1)
- TNFRSF10A (TNF receptor superfamily member 10a)
- ODAM (odontogenic, ameloblast associated)
- TBC1D16 (TBC1 domain family member 16)
- LMO4 (LIM domain only 4)
- PPARD (peroxisome proliferator activated receptor delta)
- TCF3 (transcription factor 3)
- PROX1 (prospero homeobox 1)
- GDF15 (growth differentiation factor 15)
- WDR77 (WD repeat domain 77)
- SLC25A15 (solute carrier family 25 member 15)
- NRG4 (neuregulin 4)
- OTUD7B (OTU deubiquitinase 7B)
- MICB (MHC class I polypeptide-related sequence B)
- TK1 (thymidine kinase 1)
- SPTBN5 (spectrin beta, non-erythrocytic 5)
- SGK1 (serum/glucocorticoid regulated kinase 1)
- NET1 (neuroepithelial cell transforming 1)
- MUC1 (mucin 1, cell surface associated)
- PLA2G1B (phospholipase A2 group IB)
- ZFP36L1 (ZFP36 like 1 zinc finger CCCH-type)
- PTPRH (protein tyrosine phosphatase receptor type H)
- SMAD6 (SMAD family member 6)
- SMPDL3B (sphingomyelin phosphodiesterase acid like 3B)
- NOSTRIN (nitric oxide synthase trafficking)
- SP100 (SP100 nuclear body protein)
- RAF1 (Raf-1 proto-oncogene, serine/threonine kinase)
- IL27RA (interleukin 27 receptor subunit alpha)
- HTR3A (5-hydroxytryptamine receptor 3A)
- TRPM4 (transient receptor potential cation channel subfamily M member 4)
- UGT1A6 (UDP glucuronosyltransferase family 1 member A6)
- RIPK3 (receptor interacting serine/threonine kinase 3)
- SMO (smoothened, frizzled class receptor)
- RETSAT (retinol saturase)
- NEDD4 (NEDD4 E3 ubiquitin protein ligase)
- YAP1 (Yes1 associated transcriptional regulator)
- PPM1J (protein phosphatase, Mg2+/Mn2+ dependent 1J)
- MICALL1 (MICAL like 1)
- PRSS16 (serine protease 16)
- KCNQ1 (potassium voltage-gated channel subfamily Q member 1)
- SAMHD1 (SAM and HD domain containing deoxynucleoside triphosphate triphosphohydrolase 1)
- ZBTB16 (zinc finger and BTB domain containing 16)
- NFATC1 (nuclear factor of activated T cells 1)
- LRRK1 (leucine rich repeat kinase 1)
- OVOL1 (ovo like transcriptional repressor 1)
- PLBD1 (phospholipase B domain containing 1)
- TNNI2 (troponin I2, fast skeletal type)
- SLC25A37 (solute carrier family 25 member 37)
- TGIF2 (TGFB induced factor homeobox 2)
- SLC22A9 (solute carrier family 22 member 9)
- PIP5K1B (phosphatidylinositol-4-phosphate 5-kinase type 1 beta)
- TMPRSS2 (transmembrane serine protease 2)
- LGR4 (leucine rich repeat containing G protein-coupled receptor 4)
- TLR3 (toll like receptor 3)
- MMP14 (matrix metallopeptidase 14)
- TRAF4 (TNF receptor associated factor 4)
- TC2N (tandem C2 domains, nuclear)
- WWC1 (WW and C2 domain containing 1)
- SLC22A10 (solute carrier family 22 member 10 (gene/pseudogene))
- USP54 (ubiquitin specific peptidase 54)
- VTN (vitronectin)
- SPRY1 (sprouty RTK signaling antagonist 1)
- SLC9A1 (solute carrier family 9 member A1)
- OTC (ornithine transcarbamylase)
- NGEF (neuronal guanine nucleotide exchange factor)
- SLC22A25 (solute carrier family 22 member 25)
- ZMIZ2 (zinc finger MIZ-type containing 2)
- TPD52L1 (TPD52 like 1)
- TCIRG1 (T cell immune regulator 1, ATPase H+ transporting V0 subunit a3)
- TRIM45 (tripartite motif containing 45)
- TNFRSF10B (TNF receptor superfamily member 10b)
- TMEM102 (transmembrane protein 102)
- RPS6KB2 (ribosomal protein S6 kinase B2)
- LNX2 (ligand of numb-protein X 2)
- PLA2G10 (phospholipase A2 group X)
- FZD5 (frizzled class receptor 5)
- SPATA13 (spermatogenesis associated 13)
- METRNL (meteorin like, glial cell differentiation regulator)
